# Anterior subcapsular cataract

Organism: Homo sapiens
Source: Human Phenotype Ontology gene annotations

A type of cataract affecting the anterior pole of lens immediately adjacent to ('beneath') the lens capsule.

Genes with this phenotype in their diseases (5):
- CHMP4B (charged multivesicular body protein 4B): cataract 31 multiple types (OMIM:605387)
- FTL (ferritin light chain): hereditary hyperferritinemia with congenital cataracts (OMIM:600886, 7/7)
- OPA3 (outer mitochondrial membrane lipid metabolism regulator OPA3): Autosomal dominant optic atrophy and cataract (ORPHA:67036, occasional)
- PAX6 (paired box 6): aniridia 1 (OMIM:106210, 1/1)
- WT1 (WT1 transcription factor): aniridia 1 (OMIM:106210, 1/1)

Further genes annotated to more specific terms (1):
ATP7B

Identifier: HP:0010923
Parent terms: is a Subcapsular cataract
Child terms with annotated genes: Sunflower cataract (1)
